FAS1 (Saccharomyces cerevisiae): relations recorded in curated interaction databases

FAS1 interacts with ABP1 (IntAct) [PMID 11805837]; ALG12 (IntAct) [PMID 16429126]; CCT4 (IntAct) [PMID 16429126]; CCT6 (IntAct) [PMID 16429126]; CCT8 (IntAct) [PMID 16429126]; CDC16 (IntAct) [PMID 16429126]; CHC1 (IntAct) [PMID 16429126]; CLN2 (IntAct) [PMID 16429126]; CMD1 (IntAct) [PMID 11805837]; CPA1 (IntAct) [PMID 16429126]; CPA2 (IntAct/BioGRID) [PMID 16429126]; CWC22 (IntAct) [PMID 11805837]; DSN1 (BioGRID) [PMID 21107429]; ECM1 (IntAct) [PMID 16429126]; ESF1 (IntAct) [PMID 14690591]; GCN1 (IntAct) [PMID 16429126]; GGA2 (IntAct) [PMID 16429126]; GPN2 (IntAct) [PMID 16429126]; LSG1 (IntAct) [PMID 16429126]; MDN1 (IntAct) [PMID 16429126]; MID1 (BioGRID) [PMID 27935186]; MRPL10 (IntAct) [PMID 16429126]; MRPL15 (IntAct) [PMID 16429126]; MRPL16 (IntAct) [PMID 16429126]; MRPL20 (IntAct) [PMID 16429126].
FAS1 interacts with MRPL22 (IntAct) [PMID 16429126]; MRPL23 (IntAct) [PMID 16429126]; MRPL28 (IntAct) [PMID 16429126]; MRPL35 (IntAct) [PMID 16429126]; MRPL39 (IntAct) [PMID 16429126]; MRPL51 (IntAct) [PMID 16429126]; NOT3 (IntAct) [PMID 16429126]; PEX12 (IntAct) [PMID 11805837]; PRO1 (IntAct) [PMID 16429126]; PWP1 (IntAct) [PMID 16429126]; RAD50 (IntAct) [PMID 11805837]; RAD51 (IntAct/BioGRID) [PMID 16429126]; RNR1 (IntAct) [PMID 16429126]; RPL18A (IntAct) [PMID 16429126]; RPL30 (IntAct) [PMID 16429126]; RPN1 (BioGRID) [PMID 18757749]; RPN2 (IntAct) [PMID 16429126]; RPS3 (IntAct) [PMID 16429126]; RRP12 (IntAct) [PMID 16429126]; SGF29 (BioGRID) [PMID 24307402]; SHQ1 (IntAct) [PMID 16429126]; SLA2 (IntAct/BioGRID) [PMID 16429126]; SSA1 (IntAct) [PMID 16429126]; TAF9 (IntAct) [PMID 21734642]; TOM1 (IntAct/BioGRID) [PMID 16429126, 27552055].
FAS1 interacts with TPS2 (IntAct) [PMID 16429126]; TRP3 (IntAct) [PMID 16429126]; TYW1 (IntAct) [PMID 16429126]; UBP1 (IntAct) [PMID 16429126]; XRN1 (IntAct) [PMID 16429126].